# MYOG (myogenin)

Organism: Homo sapiens
Source: ChIP-Atlas target genes
Method: ChIP-seq peaks within 1 kb of the transcription start site, averaged over public experiments; at most 1,000 genes are listed

Genes ranked by mean peak score (930):
MTRNR2L2, SLF2, BLCAP, CHRNG, MTRNR2L8, FHL2, KRTAP4-1, WBP1L, SLC25A34, SMYD1, CDC25B, KYAT1, ZNF668, RIMBP3C, RIMBP3B, RTKN, CHRNA1, NCOA1, MYBPC2, C1QTNF1, KRTAP5-3, PAFAH2, ACTA1, FAM110A, PTPRD,
TRIM62, OBSL1, INHA, TNNC2, NPEPL1, AMPD3, ZNF491, RIMBP3, ZNF32, DMPK, SEMA3D, ABCA7, TSPAN33, MRPL34, ZNF106, MYLK4, HSPB7, TNNT3, MYL11, ERBB3, MYO18A, DOCK6, KRT80, PKM, LOC100996750,
KRTAP4-7, HMHB1, PLEKHD1, PVALEF, OPRD1, LMTK1, RASGRP3, NEXN, SLC7A7, ANKRD13A, MYH3, LZTS2, ASB8, LRBA, ABHD2, MLPH, KRTAP4-2, SERPINI1, PDCD10, HOMER3, MEF2C, MYL12A, MYL10, ZAR1L, BRCA2,
ABLIM1, INTS9, HMBOX1, CAV3, TNC, MAP3K7CL, CCDC89, TNNT2, C1QA, CBX5, PDE4DIP, ASB18, SH2D3C, MOB4, TPM2, AKAP9, FREM1, CXXC5, LRRC14B, C1orf105, P2RX6, GGT5, MYLK2, FITM1, JUND,
CDK2AP1, RGR, MED15, DFFB, CEP104, PKN1, KLHL40, TAGLN3, RAB18, KRTAP1-5, CLIP1, SH2D7, SCN7A, OGDH, MEGF10, STYXL2, DES, SSBP4, GNG14, C20orf141, KRTAP4-5, DBN1, SSX2IP, KRTAP5-8, KRTAP4-12,
RYR1, B3GALT5, ANK1, POLL, DPCD, GPC1, TTC9, KRTAP3-2, SLC25A19, SBK2, NOXO1, SYCE1, SVOP, TMEM205, CCDC159, P2RX5, MMP26, ARSG, ANKRD2, AZIN1, FAM240C, TTLL7, PPP3CA, HNRNPH1, SYTL3,
EYA1, AFAP1, CASD1, UBFD1, EARS2, SPAG8, KCNF1, FILIP1, SIRT4, JPT1, DYSF, GNB3, TMEM109, LRRC38, TNK2, SETDB2, CAB39L, AKAP19, NFATC4, NUMBL, NAGLU, HSPB8, MYMX, IL17B, HSPH1,
TBC1D1, SPOCK2, PBK, ZBTB18, SLC35E2B, NFYC, SLC4A2, CDK5, LOC100421372, HSPA14, CDNF, UNC45B, S100A2, SBDS, MUSTN1, SPRN, MPRIP, JMJD1C, ZNF160, RAE1, C1orf74, SLC35E2A, SSTR5, CYP2W1, SARDH,
CLDND2, PRR5-ARHGAP8, PRR5, CD63, SPATC1L, CDC42EP3, MAMSTR, DYRK2, VSIR, TSC22D4, SCMH1, ANKRD18B, FLRT3, SLC51B, PTK6, LRRC30, FOXN2, TMEM38A, KRTAP2-4, CC2D1A, BRME1, DUSP10, MB, NDE1, MARF1,
SVIL, PRPF39, KRTAP2-1, BCAR1, PASD1, NAA38, ARNT, SULF1, CLASP2, SULF2, SLC16A3, HRC, P4HB, DDAH2, SNPH, RNF186, FNDC5, RAB7B, ITGA6, WBP4, ELF1, TNNI2, SLC44A2, ZNF195, SYTL2,
HDAC11, MCHR1, IFNAR2, KRTAP9-7, KRTAP4-3, THBS1, MAP1LC3B2, UPK3BL1, TMEM198, CHPF, DCAF5, MYPN, CHST11, SHISA2, ST3GAL5, SNRPN, PC, ERGIC1, DCAF10, COPS7A, SPATA9, RHOBTB3, FBXO10, TMEM182, PRKAR1A,
LSM5, SPARC, HJV, EPM2A, KRTAP4-9, HMGN2, DGKB, PRICKLE1, RTKN2, PURA, PBLD, HNRNPH3, AJM1, TRERF1, AGAP3, FBLIM1, DOK7, ACHE, GMCL1, TM6SF2, KIF1B, SCP2, COX6A2, CCDC88A, UPF3A,
TRIM54, TOGARAM1, KLHL28, ID1, KRTAP3-3, E2F1, EMC9, RGS2, USP32, PLRG1, TSPAN14, ODC1, HES6, MOB3C, IFIT2, CREBL2, WDTC1, NBEAL1, MIA3, MKLN1, MAST2, FLII, TUBD1, RPS6KB1, RMDN2,
RAPSN, CKM, RNF11, OCA2, CORO1C, COMMD1, CCM2, LRRC37A3, KLHL31, MAST4, SCRN3, CIRSR, TUBA1B, SHD, POMZP3, PTDSS2, LTF, CDK15, SERINC2, MAGI2, ZBTB43, SCN3B, TLR5, NDUFB7, FGF1,
ZNG1E, ZNG1C, KRTAP4-4, TRIM45, LRRIQ3, KCNS3, FPGT-TNNI3K, FPGT, ARHGAP22, POLQ, CACNG6, CAAP1, USP4, TTN, MYL5, ITGB8, ISG20, ATP10D, KLHL21, QPRT, DMTF1, RAMP1, HIF1A, DDIT4, ADCY3,
PLAAT5, CTDSP2, TRIM63, MRPS17, NEIL2, IL21R, OTUD7B, LOC101928841, DBI, C2orf76, ZNRF2, MCM3, C6orf89, RPL18A, PPP1R3D, HDAC9, GALT, FAM217B, CHRND, RFX1, PLEC, LAMA5, CDC14A, PRKCZ, JSRP1,
FILIP1L, CMSS1, CAPRIN1, ACVR1, RPGRIP1L, NPAS3, FTO, TRIM55, KRTAP2-3, PRPSAP2, MED4, KRTAP4-11, HSPB2, HNRNPLL, CRYAB, MYL4, KRTAP4-6, ACOX3, TCP11L1, MRPS11, MRPL46, CDC42SE1, AGL, USP31, DMXL1,
ATP2B1, ATP13A1, ABTB2, SSBP2, RPA3, OBSCN, KRTAP1-3, KLHL30, GRB2, B9D1, ATP2A1, AP3S2, CYREN, SHPRH, KCTD9, ERBB4, CDCA2, MVB12A, ARHGEF17, PRORP, PPP2R3C, ZBED8, PNISR, MADD, IRF2BPL,
GAMT, TMEM123, TACC1, PRKAB1, PIMREG, KIZ, UTP11, PGPEP1L, CCND2, SPEG, KRTAP9-1, CPLANE1, EPCIP, ZNF438, MAGEL2, KRTAP1-1, IST1, ARHGAP6, UBE2L3, SMARCA5, NEURL2, DNAH7, CTSA, MYLK3, DYRK1B,
ALLC, WDR3, SLC45A4, PPCDC, GDAP2, EBAG9, RIOK1, RBM24, GPT, CAGE1, UROD, TSTD2, SORBS2, NUDT15, NCBP1, HECTD3, ENTPD8, CLIC4, CBFA2T3, SYNC, IQUB, HOMEZ, CASQ2, TXNDC12, EXTL1,
ZNG1F, BTF3L4, ZFP30, SNX16, DDR1, NIBAN2, MYBPC1, METTL9, HADH, TYW3, SYNPO2L, PRADC1, CRYZ, CEND1, CCT7, CCDC141, WWTR1, SRP9, SERPINB1, PACSIN2, NAGK, MDC1, LTBP1, GPAM, FICD,
TG, FAM174A, CYRIB, AP3D1, ACTN3, ACOT11, SLC6A13, NFATC3, CNKSR3, CARD14, KRTAP2-2, KLHDC4, CHD7, ZMAT3, XKR4, MSS51, AGXT, PPP1R18, SH2B2, SCAF11, RBL1, PRKAG2, KIAA1217, CEL, TM4SF4,
SH3GLB1, PRDX6, GFRA1, SYCE2, OSGIN1, NECTIN3, TNFSF4, PIDD1, NTAN1, NABP1, ACTA2, OS9, BICRAL, UCHL5, TEP1, RO60, OR51T1, MYOM3, MYOG, MFAP4, GGCX, TSLIG3A, ACBD5, PCARE, NCAM1,
LANCL2, KCNN2, DDX11, RCAN1, ERCC1, SSC5D, MIER1, KAZN, EHBP1, ZPR1, ZNF592, ZFP3, SPON2, SERBP1, PSMD10, ATG4A, SHCBP1, SLC68A1, GPBAR1, STK36, SIX5, RNF25, NT5C1A, TMT1B, RPIA,
NAA60, CYP19A1, AIRIM, SAMTOR, WDR6, TMEM178B, PGM5, ZNF211, TRIM32, OSBPL7, HNRNPA0, ASTN2, RABEP2, PLCB4, PBXIP1, CAPN1, PICALM, INAVA, HDDC3, FBXL22, USP14, TIMM50, KLHL38, GATM, TSPAN13,
SIGLECL1, RUNDC1, PTGES3L-AARSD1, PTGES3L, PCNX4, MRPL55, HIP1R, AKR1B10, SLC25A22, ERAP1, APOBEC2, STX18, ZNF654, UROS, RUFY3, RCBTB2, CGGBP1, BCCIP, DNAJC1, VAMP1, TRPT1, NUDT22, MIR1-1HG, FGD4, ARL2,
UCHL3, TLK2, RTL8C, PDE7A, LRRC17, KRTAP9-8, DEPP1, COMMD6, KCNJ10, IDH2, FNTB, MACROD1, ETV4, EIF4G2, NPPA, LSM8, L3MBTL3, IQCB1, EAF2, VEZT, TSEN15, STYX, RAP2B, LYRM2, FGD6,
COG7, CNTLN, CCDC32, CACNA1S, C1GALT1, C10orf88, TRAF6, RAG1, PFKM, CDK8, AFAP1L1, ZBTB4, WAC, RUNX2, PPM1F, POLR2A, NR1H3, MED21, GLI3, ATF6, ACP2, VAMP5, RNF121, PREPL, LOC100133315,
CAMKMT, ADSL, SKIC2, PUS10, PEX13, NELFE, MORC4, LIMA1, BRD4, ZNF451, NMD3, LRTM1, FLCN, SLC46A3, PEX3, OSTF1, NMRK1, MINPP1, MFAP3, HRCT1, FAM114A2, EXOSC8, CLK1, CCDC146, ANTXR2,
ADAT2, RUFY4, MTTP, FUZ, CCNI, SEC23B, PTPN21, UTP25, DMAP1, CACNA2D4, APOOL, NOL11, CCDC15, USO1, TMIGD2, SPATA32, SGCB, RTN2, KLHL7, DNAJC25-GNG10, DNAJC25, CHKB, VPS26B, SHOC2, PSMD5,
NXT1, NCAPD3, IGF2, BBIP1, RCN1, COXFA4, MAFA, ADO, ZSCAN18, ZNF385C, ZNF26, SKA1, LGALS1, FIGN, CNIH3, CHRNB1, ADGRL2, ACYP2, ZNF518A, TXNDC9, SF3B2, PIP4P2, NDUFB8, NDUFAF5, MUSK,
MACIR, IL32, ESF1, EIF5B, CHST12, BEST3, NHLRC2, FDFT1, DCLRE1A, SPATA13, SMTNL1, MAPK1IP1L, KCNH2, HNRNPA1L2, DGKD, UQCRC2, AFG2A, SHBG, SAT2, NUDT6, TNNT1, PSMA3, MRPL53, DST, AKAP10,
TLE4, SMIM10L1, PRH1-TAS2R14, NDUFA8, MORN5, KREMEN2, GNA12, ZNF180, SLC43A1, WDR26, UBE2D3, SRSF2, MFSD11, DMD, CD1D, VPS35L, TVP23B, RWDD1, PPP6R2, POLR3B, NAA30, ARB2A, DZIP3, CLSPN, CIP2A,
TSPAN12, RNF6, RABGGTA, POLR2J, TMEM59, WNT5B, RPL5, IQSEC3, GRIA2, CACUL1, VPS45, RAD9A, PNPLA6, C15orf62, ZNF286A, XIRP2, HIBADH, DYNC2I1, ZKSCAN5, CRHR2, CHUK, WIZ, SEMA6A, VAPA, EXOC4,
ZNF576, SGO1, SF3B5, RABGEF1, MYADM, IRGQ, HNRNPD, HFM1, BMF, ARID5B, SEC61G, CALML6, TRAM1, SLC66A1, SEL1L3, SAAL1, PDCD11, ATP5MK, AKR7A2, TRIL, LRRN4CL, ITGB3BP, HCFC2, GLT8D2, EFCAB7,
COG6, C7orf25, YWHAZ, SFR1, EIF1AD, BANF1, ZNF772, FAM76B, ETFDH, C4orf46, SPATA4, RPS29, LRR1, RAB5B, IFT70B, TNFRSF18, TKFC, RDH14, KRTAP4-8, GSTO2, DDB1, TUFT1, GPR39, CROT, PERCC1,
LPAR6, IFI6, SMIM5, ZNF564, RBM42, WDHD1, SOCS4, ATF7IP, ANKRD36C, WDPCP, PIGM, MDH1, AIG1, ZNF235, PIGF, CRIPT, THADA, CCNH, SCFD1, UBQLN1, SCAND1, RUNX1, FRA10AC1, INHBE, RBM18,
MRRF, STX6, PAX7, LMOD2, TAS1R3
